Organism: Homo sapiens
Source: Enrichr library lncHUB lncRNA Co-Expression
Set type: genes whose expression correlates most with the named gene across public RNA-seq samples
Resource: https://amp.pharm.mssm.edu/lnchub/

Genes (100):
SCAF11, ATAD2B, MAP3K2, APPL1, UBR1, RBM12B, ZNF852, ZNF800, ERCC6L2, NSD1, HELZ, USP24, RGPD4, RLIM, NIPBL, RBM27, ZSCAN20, ZNF292, RC3H2, USF3, CHD9, XRN1, IREB2, CSNK1G1, ZNF417,
RC3H1, USP34, BPTF, ZMYM4, RIF1, ZNF484, POMK, ANKRD17, RNF111, ZNF460, PUS7L, ZBTB11, ZNF644, ARID2, CEP192, LATS1, ZNF573, AGO3, RGPD8, STX17, ZNF81, CEP350, TAF1L, FANCM, LCOR,
CREB1, ATRX, RAPGEF6, ZNF724, TMPPE, CCNT1, MFAP3, SETX, TASOR, SON, SMG1, ALG11, RO60, RPAP2, TRIP12, ALMS1, PRR14L, TSNAX-DISC1, BDP1, SHPRH, BIRC6, PBRM1, LTN1, CASP8AP2, ZBED6,
ASB14, NPAT, INO80D, VPS13B, MGA, SMCHD1, BOD1L1, ASXL2, ZNF124, PDS5A, BLTP3A, ZNF805, TRAPPC11, ZMYM1, GDAP2, KMT2C, RFX7, PHIP, VPS13C, ZNF654, ZNF451, ZFP91-CNTF, WAPL, DDI2, ASH1L

Gene list: ZMYM4-AS1
